Bone Marrow-L2-Precursor Plasmacytoid Dendritic Cell
Homo sapiens, Enrichr library Azimuth 2023

Set type: marker genes of a cell type
Resource: https://azimuth.hubmapconsortium.org/

Genes (9):
IRF8, LILRA4, LILRB4, PLD4, PTPRS, SHD, SPIB, TNFRSF21, TNNI2
